Organism: Homo sapiens
Source: ChEA3 tissue library, heart
Content: genes co-expressed with the factor in samples of this tissue

Co-expressed genes (300):
ZFP14, ZNF426, TUT4, CEP43, ZNF782, CEP350, MRPL42, UBR5, ZNF431, CHD6, ATAD2B, ZFP82, ZNF510, SCAF8, SPICE1, ZNF451, MYO9A, LTN1, EMSY, ZNF234, GON4L, USP45, MAP3K4, ZNF570, CEP44,
CNTRL, ZNF235, RAPGEF6, LEMD3, ZNF562, DENND4C, ZNF780A, ZNF568, ZNF557, TRAPPC8, PDS5B, CEP192, ZNF776, ANGEL2, TBC1D5, ZNF418, RSBN1, ATF7IP, WDFY3, TTC21B, MKLN1, PTBP2, B3GALNT2, STRN3, OXNAD1,
NEMP2, PIK3C3, UBR2, MAP4K3, ZNF333, MYNN, TDRD3, STAG1, RLF, BIRC6, IKZF2, TCEANC, TBC1D31, MLH3, MED17, ZNF197, TUBGCP5, ZNF445, GEMIN5, DCLRE1C, KLF12, ZNF45, SMAD2, CENPC, BLTP1,
DOP1A, RTTN, MAGI3, ZBTB10, ZFX, SPG11, MAP3K2, CEP290, TRAPPC2, REV3L, CDKAL1, HACE1, TFDP2, ZNF527, SCAF11, MBD5, ZNF101, ANKAR, MPHOSPH9, FAM135A, AGO3, RBBP5, HERC1, ZFYVE26, MCM9,
ZNF791, ALS2, ARFGEF1, SOS1, PAN3, KIN, ZNF141, ZNF700, RBM26, CNTLN, ICE2, ZNF407, UBN2, CEP70, CDK13, SLC60A2, ZNF429, ZFAND4, NOL9, BTBD7, TPP2, LATS1, ELF2, SPEF2, ZNF644,
GDAP2, KMT5B, RAPGEF2, TAF2, ANKRD26, SETX, TRPM7, AGO4, U2SURP, GPALPP1, MTPAP, ZNF268, ZNF595, ZNF236, ZNF254, ZNF594, ZRANB3, NCBP1, HEATR5B, UBR1, ASH1L, ELP3, ZNF81, TASOR, N4BP2,
DEPDC5, JMJD1C, BDP1, MIOS, ANKRD17, CCDC88A, ZNF26, NAA16, ZNF221, ZNF226, GABPB1, STK3, ADGRL3, ZNF543, CAMSAP2, ZNF559, ZBTB8B, ZKSCAN5, GPRASP3, ZBTB8A, SENP7, ZNF283, SP4, PAPOLG, ZFYVE16,
CHM, CNKSR3, CTD-2192J16.17, ZNF844, PCM1, ESCO1, IFT172, DYRK1A, ZNF354C, RUFY2, TCEANC2, ZKSCAN3, NBAS, ATM, SETD2, RP11-176H8.1, FNIP1, SENP5, ZNF554, ERCC6L2, SMAD5, TNRC6B, ZNF285, ZNF91, TBC1D32,
UBXN7, USP25, PLCB1, PUS10, MIER3, DLG2, ASB3, LRRC57, ZNF483, ZNF551, BMPR1A, ZNF726, THUMPD2, LRP6, HFM1, GIGYF2, ZNF329, HECTD1, TNKS, COG2, LNPK, GPATCH2, MSH3, TP53BP1, DNAJC24,
INTS8, ZFP1, APC, MED23, ZNF721, DDX6, MORC3, ARID2, ZNF788P, ZNF461, SYDE2, GTPBP10, GTF3C3, CYB5R5, RELCH, KRABD5, ANKRD44, ZNF714, HECTD2, RANBP2, PMS1, CSRNP3, LNPEP, PLXNC1, ZNF793,
NPHP3, VCPIP1, CDKL5, DCAF1, ZNF7, ADGRB3, CEP112, SMC6, NR2C2, NIPBL, OTULIN, ASXL2, ZNF420, ZNF606, TPR, PAXIP1, ZNF233, MAPK8, PIK3R4, PHC3, ZNF2, ZBED6, THUMPD1, SLC10A7, SRFBP1,
PYGO1, VPS54, ZNF460, SMG1P3, ZSCAN30, SYNE2, ZNF780B, ZBTB44, USP34, PPWD1, FOXP2, USP8, LIN54, NUP98, SLF1, CHD2, ZNF326, TTC12, ATRX, PXYLP1, RIT1, RICTOR, ZNF518B, FOCAD, CHD9

Transcription factor: ZNF250 (zinc finger protein 250)
